Gene list: Gamma-Aminobutyric acid
Species: Homo sapiens
Database: Harmonizome dataset HMDB Metabolites of Enzymes
Description: A gamma-amino acid that is butanoic acid with the amino substituent located at C-4. (Chemical Entities of Biological Interest Ontology, CHEBI_16865)
Link: http://www.hmdb.ca/metabolites/HMDB00112
Set type: metabolite
Association: protein-metabolite associations by manual literature curation
Measurement: association by literature curation

Genes (37):
- GABRB1 (gamma-aminobutyric acid type A receptor subunit beta1)
- GABRB3 (gamma-aminobutyric acid type A receptor subunit beta3)
- GATM (glycine amidinotransferase)
- ALDH1B1 (aldehyde dehydrogenase 1 family member B1)
- CARNS1 (carnosine synthase 1)
- EARS2 (glutamyl-tRNA synthetase 2, mitochondrial)
- GABRA4 (gamma-aminobutyric acid type A receptor subunit alpha4)
- GLUL (glutamate-ammonia ligase)
- GABRG3 (gamma-aminobutyric acid type A receptor subunit gamma3)
- GABRA6 (gamma-aminobutyric acid type A receptor subunit alpha6)
- GABRA3 (gamma-aminobutyric acid type A receptor subunit alpha3)
- GABRA2 (gamma-aminobutyric acid type A receptor subunit alpha2)
- GABRQ (gamma-aminobutyric acid type A receptor subunit theta)
- GABRD (gamma-aminobutyric acid type A receptor subunit delta)
- GABRG1 (gamma-aminobutyric acid type A receptor subunit gamma1)
- ABAT (4-aminobutyrate aminotransferase)
- GABARAP (GABA type A receptor-associated protein)
- GABRR2 (gamma-aminobutyric acid type A receptor subunit rho2)
- GABRR3 (gamma-aminobutyric acid type A receptor subunit rho3)
- GAD1 (glutamate decarboxylase 1)
- ALDH1A3 (aldehyde dehydrogenase 1 family member A3)
- GABRG2 (gamma-aminobutyric acid type A receptor subunit gamma2)
- GAD2 (glutamate decarboxylase 2)
- GABARAPL2 (GABA type A receptor associated protein like 2)
- GABRR1 (gamma-aminobutyric acid type A receptor subunit rho1)
- GABRA5 (gamma-aminobutyric acid type A receptor subunit alpha5)
- GABRE (gamma-aminobutyric acid type A receptor subunit epsilon)
- GABRA1 (gamma-aminobutyric acid type A receptor subunit alpha1)
- ALDH7A1 (aldehyde dehydrogenase 7 family member A1)
- GABRB2 (gamma-aminobutyric acid type A receptor subunit beta2)
- GABBR1 (gamma-aminobutyric acid type B receptor subunit 1)
- GABARAPL1 (GABA type A receptor associated protein like 1)
- GABBR2 (gamma-aminobutyric acid type B receptor subunit 2)
- ALDH2 (aldehyde dehydrogenase 2 family member)
- GABRP (gamma-aminobutyric acid type A receptor subunit pi)
- ALDH9A1 (aldehyde dehydrogenase 9 family member A1)
- ALDH3A2 (aldehyde dehydrogenase 3 family member A2)
